Organism: Homo sapiens
Source: Harmonizome dataset InterPro Predicted Protein Domain Annotations
Set type: protein domain
Association: protein-protein domain associations by sequence similarity to domain signatures
Measurement: association by computational motif search

Genes (14):
PGRMC2, CYB5B, CYB5D1, HERC2, FADS2, PGRMC1, CYB5D2, FA2H, CYB5R4, SUOX, FADS3, NENF, FADS1, CYB5A

Gene set: Cytochrome b5-like heme/steroid binding domain
Link: https://www.ebi.ac.uk/interpro/entry/IPR001199
